Organism: Candida parapsilosis CDC317
Source: Gene Ontology annotations
Aspect: molecular function
Evidence codes: IEA electronic annotation

Genes annotated directly (1):
- SPT5: enables, IEA

GO term: transcription elongation factor activity
A molecular function that stimulates the elongation properties of the RNA polymerase during the elongation phase of transcription. A subclass of transcription elongation factors enable the transition from transcription initiation to elongation, while another class rescue stalled RNA polymerases.
Identifier: GO:0003711
Parent terms: is a transcription regulator activity
